Organism: Bos taurus
Source: Gene Ontology annotations
Aspect: biological process
Evidence codes: IBA biological aspect of ancestor; IEA electronic annotation

Genes annotated directly (1):
- DTNBP1 (dystrobrevin binding protein 1): involved in, IBA

Genes annotated directly: involved in, IEA (4):
BLOC1S6 UNC13D ABCA1 SLC35D3

GO term: platelet dense granule organization
A process that is carried out at the cellular level which results in the assembly, arrangement of constituent parts, or disassembly of a platelet dense granule. A platelet dense granule is an electron-dense granule occurring in blood platelets that stores and secretes adenosine nucleotides and serotonin. They contain a highly condensed core consisting of serotonin, histamine, calcium, magnesium, ATP, ADP, pyrophosphate and membrane lysosomal proteins.
Identifier: GO:0060155
Synonyms: platelet dense granule organisation
Parent terms: is a secretory granule organization
